GO term: oxidized pyrimidine nucleobase lesion DNA N-glycosylase activity
Species: Aspergillus nidulans FGSC A4
Database: Gene Ontology annotations
Description: Catalysis of the removal oxidized pyrimidine bases by cleaving the N-C1' glycosidic bond between the oxidized pyrimidine and the deoxyribose sugar. The reaction involves formation of a covalent enzyme-pyrimidine base intermediate. Release of the enzyme and free base by a beta-elimination or a beta, gamma-elimination mechanism results in the cleavage of the DNA backbone 3' of the apyrimidinic (AP) site.
Identifier: GO:0000703
Synonyms: oxidized pyrimidine base lesion DNA N-glycosylase activity
Parent terms: is a oxidized base lesion DNA N-glycosylase activity
Aspect: molecular function
Evidence codes: IBA biological aspect of ancestor; IEA electronic annotation

Genes annotated directly (1):
- ANIA_10978 (endonuclease III domain-containing protein): enables, IBA; IEA
